Disease: Werner syndrome
Species: Saccharomyces cerevisiae S288C
Database: Alliance of Genome Resources disease annotations
Description: A progeroid syndrome characterized by premature aging and age-related phenotypes such as atherosclerosis, arteriosclerosis, cataracts, osteoporosis, soft tissue calcification, premature thinning, graying, and loss of hair, as well as a high incidence of some types of cancers and that has material basis in mutations in the WRN gene, on chromosome 8.
Identifier: DOID:5688
Synonyms: adult premature ageing syndrome; adult premature aging syndrome; adult progeria; Werner's syndrome; Werners syndrome; WRN
Parent terms: is a autosomal recessive disease; is a progeroid syndrome; is a Premature Aging; is a DNA Repair-Deficiency Disorders
Evidence codes: ISS sequence or structural similarity

Associated genes (2):
- SGS1 (ATP-dependent DNA helicase SGS1): implicated, ISS based on WRN (Hsa) PMID:9671747
- DNA2 (bifunctional ATP-dependent DNA helicase/ssDNA endodeoxyribonuclease DNA2): implicated, ISS based on WRN (Hsa) PMID:15282207
